protein phosphatase binding
Candida tropicalis MYA-3404, Gene Ontology annotations

Binding to a protein phosphatase.

Identifier: GO:0019903
Parent terms: is a phosphatase binding
Child terms with annotated genes: protein phosphatase 1 binding (1)
Aspect: molecular function
Evidence codes: IEA electronic annotation

Genes annotated directly (2):
- CTRG_05220 (uncharacterized protein): enables, IEA
- CTRG_00551 (uncharacterized protein): enables, IEA

Further genes annotated to more specific terms (1):
CTRG_00906
